microRNA set: serotonin secretion (GO:0001820)
Species: Rattus norvegicus
Database: miEAA, GO Annotations indirect mature

microRNAs (1):
rno-miR-542-3p
